sirohydrochlorin ferrochelatase activity
Saccharomyces cerevisiae S288C, Gene Ontology annotations

Catalysis of the reaction: siroheme + 2 H+ = Fe(2+) + sirohydrochlorin.

Identifier: GO:0051266
Synonyms: sirohydrochlorin ferro-lyase activity
Parent terms: is a lyase activity
Aspect: molecular function
Evidence codes: EXP inferred from experiment; IEA electronic annotation; RCA reviewed computational analysis

Genes annotated directly (1):
- MET8 (bifunctional precorrin-2 dehydrogenase/sirohydrochlorin ferrochelatase MET8): enables, EXP PMID:11980703; IEA; RCA (part of siroheme biosynthetic process; occurs in cytosol; has input iron(2+); has input sirohydrochlorin(8-); has output hydron); RCA (part of heme biosynthetic process; occurs in cytosol; has input iron(2+); has input sirohydrochlorin(8-); has output hydron)
